Asbestos, Amphibole
Homo sapiens, Harmonizome dataset CTD Gene-Chemical Interactions

Link: http://ctdbase.org/detail.go?type=chem&acc=D017636
Set type: chemical
Association: gene-chemical associations by manual literature curation
Measurement: association by literature curation

Genes (85):
ANXA5, ATM, BAX, BCL2L1, CASP1, CASP10, CASP8, CAT, CCL21, CCL3, CCL4, CCNC, CCND1, CCNG1, CDKN1A, CHEK2, CRYAB, CSF2, CXCL10, CXCL8, CYP1A1, CYP2E1, CYP7A1, DDB1, DDIT3,
DNAJA1, E2F1, EGR1, EPHX2, ERCC1, ERCC3, FASLG, FMO1, FMO5, GADD45A, GDF15, GPX1, GSR, GSTM3, HSF1, HSP90AA2P, HSP90AB1, HSPA1A, HSPA1L, HSPA2, HSPA4, HSPA5, HSPA6, HSPA8, HSPB1,
HSPD1, HSPE1, HSPH1, IGFBP6, IL18, IL1A, IL1B, IL6, LTA, MAPK1, MAPK3, MDM2, MIF, MT2A, NFKB1, NFKBIA, NOS2, PCNA, POR, PRDX1, PRDX2, PTGS1, RAD23A, RAD50, SERPINE1,
SOD1, SOD2, TNF, TNFRSF1A, TNFSF10, TP53, UGT1A4, UNG, XRCC1, XRCC2
